Structure: vulval muscle (part 1 of 2)
Species: Caenorhabditis elegans
Database: WormBase anatomy annotations
Description: muscle associated with hermaphrodite vulva.
Identifier: WBbt:0005821
Parent terms: is a hermaphrodite-specific; is a non-striated muscle; is a body muscle cell; part of egg-laying apparatus
Child terms with annotated genes: vulval muscle, type 1 (376); vulval muscle, type 2 (389)

Genes expressed here (336):
- aak-2: WBPaper00044832
- aakb-1: WBPaper00044832
- aakg-4: WBPaper00044832
- aat-1: WBPaper00060013
- abts-1: WBPaper00006525; WBPaper00038249 | enriched, WBPaper00029359
- acr-2 (Acetylcholine receptor subunit beta-type acr-2): WBPaper00042164
- acr-8: WBPaper00025218
- acs-20: WBPaper00006525; WBPaper00035868
- act-4: WBPaper00001850
- acy-1 (adenylate cyclase): WBPaper00003207
- ags-3: WBPaper00040078 | enriched, WBPaper00029359
- aldo-1: WBPaper00006525; WBPaper00038444 | enriched, WBPaper00029359
- amph-1: WBPaper00006525; WBPaper00035466
- anc-1: WBPaper00005468
- anmt-1: WBPaper00006525; WBPaper00038444 | enriched, WBPaper00029359
- ant-1.4: WBPaper00031899
- aqp-8: WBPaper00041981
- arg-1: WBPaper00029191; WBPaper00034675
- ari-1.1: WBPaper00027075
- asd-1: WBPaper00031074
- atx-3: WBPaper00006525; WBPaper00029047
- azyx-1 (Alternative N-terminal open reading frame of ZYX-1): WBPaper00066009
- bar-1: WBPaper00024331
- bath-42: WBPaper00032915
- bicd-1: WBPaper00037977; WBPaper00044287
- bir-1: WBPaper00005345
- bkip-1: WBPaper00037877
- C01G6.4 (RING-type domain-containing protein): WBPaper00030839
- C06G1.1: WBPaper00045871
- C17E4.2: WBPaper00042170
- C29F5.1: WBPaper00034649; WBPaper00038444 | enriched, WBPaper00065841
- C35E7.4: WBPaper00027076
- C46G7.2 (uncharacterized protein): WBPaper00036040
- C46H11.6: WBPaper00028849
- catp-6 (Cation-transporting ATPase 13A3;Cation-transporting P-type ATPase N-terminal domain-containing protein;putative cation-transporting ATPase catp-6): WBPaper00044313
- ccch-1: WBPaper00006525; WBPaper00038444 | enriched, WBPaper00029359
- cct-2: WBPaper00031309 | enriched, WBPaper00029359
- cdf-1: WBPaper00005255 | enriched, WBPaper00029359
- cdh-4: WBPaper00006525; WBPaper00031584 | enriched, WBPaper00029359
- ced-1: WBPaper00004503
- ceh-13: WBPaper00032330
- ceh-24 (Homeobox protein ceh-24): WBPaper00003015
- ckk-1: WBPaper00005563
- clh-2: WBPaper00003797
- clh-6: WBPaper00004423
- cmk-1: WBPaper00005563 | enriched, WBPaper00029359
- cnb-1: WBPaper00005483; WBPaper00024454
- cpna-2: WBPaper00006525 | enriched, WBPaper00029359; WBPaper00065841
- csnk-1: WBPaper00065304
- csq-1 (Calsequestrin): WBPaper00004468 | enriched, WBPaper00065841
- cth-2: WBPaper00006525; WBPaper00038444 | enriched, WBPaper00029359
- ctn-1: WBPaper00036762; WBPaper00037625
- cwc-15: WBPaper00006525; WBPaper00038444 | enriched, WBPaper00029359
- cwn-1: WBPaper00028436; WBPaper00038522; WBPaper00043969
- cyp-36A1: WBPaper00054872
- daf-16: uncertain, WBPaper00027076
- daf-9: WBPaper00005054
- dct-1: WBPaper00046671
- ddl-1: WBPaper00040689
- ddo-3: WBPaper00040844
- del-9: WBPaper00064653
- dig-1: WBPaper00028377
- dlc-3: WBPaper00039784 | enriched, WBPaper00065841
- dnj-1: WBPaper00050506
- dpy-2: uncertain, WBPaper00027076
- dpy-26: WBPaper00041419
- dre-1: WBPaper00006525; WBPaper00029151; WBPaper00036040
- drl-1: WBPaper00045036
- drp-1: WBPaper00003790
- dsh-1: WBPaper00006525; WBPaper00040178 | enriched, WBPaper00029359
- dyb-1: WBPaper00004614; WBPaper00040459
- dyc-1: WBPaper00004383; WBPaper00029109; WBPaper00031344
- dys-1: WBPaper00006525; WBPaper00003395 | enriched, WBPaper00029359
- eat-16: WBPaper00003592
- eat-6 (Sodium/potassium-transporting ATPase subunit alpha): WBPaper00031996; WBPaper00036216
- ebax-1: WBPaper00029323
- egl-15: WBPaper00005281; WBPaper00035260 | enriched, WBPaper00065841 | partial, WBPaper00024207
- egl-19: WBPaper00065588
- egl-2: WBPaper00003771
- egl-36: WBPaper00002849; WBPaper00002851
- egl-4: WBPaper00004562
- egl-5: WBPaper00003426 | enriched, WBPaper00065841
- elc-1: WBPaper00048526
- elp-1: WBPaper00032363
- emb-9: WBPaper00006525; WBPaper00002813; WBPaper00049314
- endu-1: uncertain, WBPaper00029055
- endu-2: WBPaper00055032
- epi-1: WBPaper00006014
- etr-1: WBPaper00003747; WBPaper00038444
- F08D12.7: WBPaper00027104
- F10C2.5: WBPaper00062528
- F13B12.1: WBPaper00006525; WBPaper00038444 | enriched, WBPaper00029359
- F25H8.16: WBPaper00053777
- F44B9.2: WBPaper00024493 | enriched, WBPaper00065841
- far-2: WBPaper00001469; WBPaper00027637
- fbl-1: WBPaper00006525 | enriched, WBPaper00029359; WBPaper00065841
- fbxc-58: WBPaper00055957
- fhod-1: WBPaper00006525; WBPaper00041258 | enriched, WBPaper00029359
- fli-1: WBPaper00030927; WBPaper00031889
- fln-1: WBPaper00039984
- folt-1: WBPaper00006525; WBPaper00029344 | enriched, WBPaper00029359
- fox-1: WBPaper00031074
- gap-2: uncertain, WBPaper00003085
- gap-3 (Ras-GAP domain-containing protein;SH2 domain-containing protein): WBPaper00032198
- gas-1: WBPaper00004719
- gei-8: WBPaper00042128
- gid-8: WBPaper00006525; WBPaper00038444 | enriched, WBPaper00029359
- glb-10: WBPaper00026667; WBPaper00038444
- glb-14: WBPaper00032254
- glb-3: WBPaper00064843
- gon-1: WBPaper00006525; WBPaper00048391
- gpa-14: WBPaper00003465
- gpa-16: WBPaper00003465
- gpb-2: WBPaper00004687
- grk-2: WBPaper00013467; WBPaper00050796
- gsa-1: WBPaper00002824
- gsr-1: WBPaper00006525; WBPaper00042271; WBPaper00049591
- hgo-1: WBPaper00038444
- hil-1: WBPaper00005366
- hlh-11: WBPaper00035331
- hlh-2: WBPaper00002826 | enriched, WBPaper00065841
- hlh-29: WBPaper00029063; WBPaper00041789
- hlh-8: WBPaper00041419 | enriched, WBPaper00065841
- hmgr-1: WBPaper00045369
- hsp-12.6: partial, WBPaper00004387
- hsp-90 (Heat shock protein 90): uncertain, WBPaper00040286
- hst-3.1: WBPaper00041895
- ife-4: WBPaper00006525; WBPaper00024654
- ins-1 (Insulin-like peptide INSL5): WBPaper00004623; WBPaper00028757; WBPaper00042184
- inx-11: partial, WBPaper00005286
- inx-14: WBPaper00034741
- inx-3: WBPaper00005835; WBPaper00034741
- inx-8: WBPaper00034741
- inx-9: WBPaper00034741
- irk-1: WBPaper00041734
- irx-1: uncertain, WBPaper00029055
- islo-1: WBPaper00035538
- itx-1: WBPaper00037763
- jph-1: WBPaper00005480; WBPaper00061313
- jud-4 (uncharacterized protein): WBPaper00031371
- jun-1: uncertain, WBPaper00042262
- K09A9.6: WBPaper00006525; WBPaper00031003 | enriched, WBPaper00029359; WBPaper00065841
- kcc-2 (K+/Cl-Cotransporter): WBPaper00035082
- kcnl-2: WBPaper00044193
- ketn-1: WBPaper00006525 | enriched, WBPaper00029359; WBPaper00065841
- kin-29: WBPaper00025090
- kin-32: WBPaper00006525; WBPaper00031545
- klf-3: uncertain, WBPaper00042262
- ldb-1: WBPaper00004360 | enriched, WBPaper00029359
- let-2: WBPaper00006525; WBPaper00002813 | enriched, WBPaper00029359
- let-60: WBPaper00003049
- lev-11: WBPaper00002237; WBPaper00053759 | enriched, WBPaper00065841
- lgc-34: WBPaper00006525; WBPaper00038444 | enriched, WBPaper00029359; WBPaper00065841
- lgc-55: WBPaper00050437
- lgg-1: WBPaper00038444
- lin-39: WBPaper00032330 | enriched, WBPaper00029359
- lin-66: WBPaper00005480
- lpin-1: WBPaper00006525; WBPaper00033438
- lsm-6: WBPaper00006281
- madd-2: WBPaper00006525; WBPaper00036485; WBPaper00038152
- madd-3: WBPaper00031003; WBPaper00049528
- magi-1: WBPaper00032939
- manf-1: WBPaper00055101
- maph-1.1: WBPaper00049959
- mau-2: WBPaper00024594
- mec-6: WBPaper00005591
- mfap-1 (Microfibrillar-associated protein 1): WBPaper00041328
- mif-2: WBPaper00005003
- mif-3: WBPaper00006525; WBPaper00005003
- mir-67: WBPaper00036050
- mlc-1: WBPaper00003259; WBPaper00031003 | enriched, WBPaper00065841
- mlc-2: WBPaper00003259 | enriched, WBPaper00065841
- mlc-3: WBPaper00006525; WBPaper00038444 | enriched, WBPaper00065841
- mlp-1: WBPaper00006525; WBPaper00038444 | enriched, WBPaper00029359
- mnk-1: WBPaper00046636
- molo-1: WBPaper00041475
- mpz-1: WBPaper00055646; WBPaper00028370
- myo-3: WBPaper00001014; WBPaper00031003 | enriched, WBPaper00065841
- nab-1: WBPaper00026667
- nape-1: WBPaper00046049
- nape-2: WBPaper00046049
- nas-32: WBPaper00035910
- nas-39: WBPaper00006525; WBPaper00035910
- nca-2: WBPaper00030757
- ncs-4: WBPaper00046422
- ncs-7: enriched, WBPaper00065841 | partial, WBPaper00046422
- ncx-2: WBPaper00043925
- ndx-1: WBPaper00031003; WBPaper00038444
- nfi-1: WBPaper00032048
- nhl-1: WBPaper00006525 | enriched, WBPaper00029359; WBPaper00065841
- nhr-22: WBPaper00006194
- nhr-40: WBPaper00028428
- nhr-76: WBPaper00003754
- nkcc-1: WBPaper00046386
- nlp-9: WBPaper00004975
- nra-2 (Nicalin): WBPaper00034730
- nra-4: WBPaper00006525; WBPaper00034730 | enriched, WBPaper00029359
- nstp-4: WBPaper00006525; WBPaper00030855 | enriched, WBPaper00029359
- nucb-1: WBPaper00006194 | enriched, WBPaper00029359
- nud-2: WBPaper00028525
- numr-1: WBPaper00036303
- numr-2: WBPaper00036303
- oga-1: WBPaper00006525; WBPaper00036418
- ost-1: WBPaper00006525; WBPaper00001812; WBPaper00005281; 1 more | enriched, WBPaper00029359; WBPaper00065841
- paqr-1: WBPaper00006525; WBPaper00039827
- pat-10: WBPaper00003604 | enriched, WBPaper00029359
- pat-3: WBPaper00002179 | enriched, WBPaper00029359
- pat-4: WBPaper00006525; WBPaper00005261
- pat-6: WBPaper00005915
- pcdr-1: WBPaper00056127
- pcm-1: WBPaper00032321
- pcs-1: WBPaper00036020
- pdhk-2: WBPaper00026667
- pept-2: WBPaper00006186
- pezo-1 (Piezo-type mechanosensitive ion channel component 1): WBPaper00062168; WBPaper00062438
- phaf-1: WBPaper00066888
- pkn-1: WBPaper00038084; WBPaper00038444 | enriched, WBPaper00029359
- pnc-1: WBPaper00035288 | uncertain, WBPaper00035288
- ppfr-1: WBPaper00036050
- ppk-1: WBPaper00029345 | enriched, WBPaper00029359
- ppk-3 (1-phosphatidylinositol-3-phosphate 5-kinase): WBPaper00030839
- prdx-2: WBPaper00006525; WBPaper00046411
- ptl-1: WBPaper00006525; WBPaper00038444 | enriched, WBPaper00029359
- puf-9: WBPaper00029255
- pxn-1: WBPaper00046086
- pxn-2 (Peroxidasin homolog pxn-2): WBPaper00037647
- R02E4.1: WBPaper00027104
- R07E5.7: WBPaper00006525; WBPaper00038444 | enriched, WBPaper00029359
- R12E2.11: WBPaper00035098
- rab-6.2: WBPaper00006525; WBPaper00040563 | enriched, WBPaper00029359
- rabi-1: WBPaper00005281; WBPaper00027637
- rcan-1: WBPaper00005829
- rheb-1: WBPaper00053813
- rig-6 (Contactin rig-6): WBPaper00033047
- rsbp-1: WBPaper00035489; WBPaper00038444; WBPaper00041132
- rsu-1: WBPaper00049718
- rtfo-1: WBPaper00006525; WBPaper00038444 | enriched, WBPaper00029359
- sca-1: WBPaper00004979
- scpl-1: WBPaper00031595
- ser-1: WBPaper00025145; WBPaper00028900
- ser-5: WBPaper00028762; WBPaper00046333
- ser-7: WBPaper00026843 | enriched, WBPaper00065841
- sgcb-1: WBPaper00027104; WBPaper00031003 | enriched, WBPaper00065841
- shc-1: WBPaper00006525; WBPaper00032241
- shl-1: WBPaper00028359
- skat-1: WBPaper00044433
- skp-1: WBPaper00005345
- skr-5 (Skp1-related protein): WBPaper00038525
- slo-1: WBPaper00005015; WBPaper00036762
- slo-2: WBPaper00006525; WBPaper00004344 | enriched, WBPaper00029359
- smim-14 (Small integral membrane protein 14): WBPaper00044287
- smn-1: WBPaper00003775
- smp-1: WBPaper00005258
- sms-1: WBPaper00050246
- snf-6 (Sodium-dependent acetylcholine transporter): WBPaper00024304
- sod-3: WBPaper00041915 | enriched, WBPaper00029359
- sorb-1: WBPaper00053155
- sra-13: WBPaper00006525; WBPaper00005965
- srab-7: uncertain, WBPaper00053510
- srb-16: WBPaper00006525; WBPaper00051449
- stn-1: WBPaper00006525; WBPaper00006127 | enriched, WBPaper00029359
- sulp-7: WBPaper00025075
- sup-10: WBPaper00006135; WBPaper00044940 | enriched, WBPaper00065841
- sup-18: WBPaper00044940 | enriched, WBPaper00065841
- sup-9: WBPaper00006135 | enriched, WBPaper00065841
- syg-1: WBPaper00033047
- syg-2: WBPaper00033047
- T03G6.3: WBPaper00036040 | enriched, WBPaper00065841
- T04A6.1: WBPaper00006525; WBPaper00031003 | enriched, WBPaper00029359; WBPaper00065841
- T04B2.3: enriched, WBPaper00029359; WBPaper00065841
- T14B1.1: WBPaper00027076
- T22C1.6: WBPaper00006525; WBPaper00038444 | enriched, WBPaper00029359
- T28B8.1: WBPaper00029109
- tag-243: WBPaper00006525 | enriched, WBPaper00029359; WBPaper00065841
- tax-6: WBPaper00005483; WBPaper00024454 | enriched, WBPaper00029359
- tba-9: WBPaper00036195
- tbb-4: WBPaper00036195
- ten-1 (EGF-like domain-containing protein;Teneurin-1;Tox-GHH domain-containing protein): WBPaper00025239; WBPaper00036313
- tmc-1 (Transmembrane channel-like protein 1): WBPaper00053659
- tmc-2: WBPaper00053569
- tmie-1: WBPaper00006525; WBPaper00036040; WBPaper00038444
- tni-1: WBPaper00041801
- tni-3: WBPaper00006358; WBPaper00025009; WBPaper00038444; 1 more | enriched, WBPaper00065841
- tns-1: WBPaper00006525; WBPaper00038444 | enriched, WBPaper00029359
- trim-21: WBPaper00064325
- trp-1: WBPaper00002318; WBPaper00002930
- trx-2: WBPaper00040582
- tsp-8: enriched, WBPaper00029359; WBPaper00065841
- twf-2: WBPaper00006525; WBPaper00036040
- tyra-3: WBPaper00006525; WBPaper00031303
- ubc-25: WBPaper00005882
- ugt-29: WBPaper00049730
- uig-1: WBPaper00006525; WBPaper00026657 | enriched, WBPaper00029359
- unc-1: WBPaper00003828; WBPaper00030879
- unc-103: WBPaper00024345; WBPaper00027020
- unc-112: WBPaper00004212
- unc-120: WBPaper00028867 | enriched, WBPaper00065841
- unc-15: WBPaper00001014 | enriched, WBPaper00065841
- unc-22: WBPaper00051125 | enriched, WBPaper00065841
- unc-27: WBPaper00025009; WBPaper00041801
- unc-31: WBPaper00030754
- unc-36: WBPaper00027747
- unc-45: WBPaper00003423; WBPaper00003891
- unc-50: WBPaper00031010
- unc-54: WBPaper00005281 | enriched, WBPaper00029359; WBPaper00065841
- unc-59: WBPaper00058988
- unc-62: WBPaper00035102; WBPaper00042262 | partial, WBPaper00042262 | uncertain, WBPaper00042262
- unc-63: WBPaper00006525; WBPaper00024530
- unc-68: WBPaper00003239; WBPaper00005595 | enriched, WBPaper00065841
- unc-73: WBPaper00026785
- unc-80: WBPaper00031000; WBPaper00031592
- unc-87: WBPaper00002036 | enriched, WBPaper00065841
- unc-89: WBPaper00024436 | enriched, WBPaper00029359; WBPaper00065841
- unc-9: WBPaper00030879; WBPaper00034741 | partial, WBPaper00027055
- unc-93: WBPaper00006135
- unc-94: WBPaper00006525; WBPaper00032351 | enriched, WBPaper00029359
- unc-95: WBPaper00024208 | enriched, WBPaper00065841
- unc-97: WBPaper00006525; WBPaper00003361
- unc-98 (Zinc finger protein unc-98): WBPaper00005938 | enriched, WBPaper00029359; WBPaper00065841 | partial, WBPaper00029055
- usp-46: WBPaper00038120
- vab-23: WBPaper00040292
- vang-1: WBPaper00040178
- vps-13A (Vacuolar protein sorting-associated protein 13): WBPaper00006525; WBPaper00005281 | enriched, WBPaper00029359
- vps-22: WBPaper00049318
- vps-25: WBPaper00049318
- vps-36: WBPaper00006525; WBPaper00049318 | enriched, WBPaper00029359
- W05F2.4: WBPaper00005281 | enriched, WBPaper00065841
- W06H8.6: WBPaper00029109
- wwp-1: WBPaper00026667
- yop-1: WBPaper00006525; WBPaper00038444 | enriched, WBPaper00029359
- ZC506.1: WBPaper00062528
- zig-12: WBPaper00036040 | enriched, WBPaper00065841
- zig-7: WBPaper00031003 | enriched, WBPaper00029359; WBPaper00065841
- ZK1128.7: WBPaper00060685
- zmp-2: WBPaper00036427
- zyx-1: WBPaper00006525; WBPaper00066009

Genes expressed here: WBPaper00006525 | enriched, WBPaper00029359 (127):
cts-1, vig-1, sft-4, haf-7, spin-1, ndk-1, cerk-1, Y54G2A.18, Y73E7A.3, Y71F9AL.9, pqbp-1.1, lrp-2, rpn-8, unc-52, asm-1, hrg-13, hmg-11, rer-1, rpy-1, rpl-10L, rpl-24, atp-2, R07G3.8, mthf-1, lin-1
